Organism: Homo sapiens
Source: Harmonizome dataset GO Molecular Function Annotations
Set type: molecular function
Association: gene-molecular function associations from curated gene annotations
Measurement: association by literature curation

Genes (7):
CASP1, CASP12, CASP3, CASP4, CASP5, CASP6, CASP7

Gene list: cysteine-type endopeptidase activity involved in execution phase of apoptosis
Catalysis of the hydrolysis of internal, alpha-peptide bonds in a polypeptide chain by a mechanism in which the sulfhydryl group of a cysteine residue at the active center acts as a nucleophile, and contributing to the execution phase of apoptosis. (Gene Ontology, GO_0097200)
Link: http://amigo.geneontology.org/amigo/term/GO:0097200
